TG(14:0/20:4(5Z,8Z,11Z,14Z)/18:1(11Z))
Homo sapiens, Harmonizome dataset HMDB Metabolites of Enzymes

Link: http://www.hmdb.ca/metabolites/HMDB42640
Set type: metabolite
Association: protein-metabolite associations by manual literature curation
Measurement: association by literature curation

Genes (34):
- APOA1 (apolipoprotein A1)
- APOA4 (apolipoprotein A4)
- APOA5 (apolipoprotein A5)
- APOB (apolipoprotein B)
- APOC3 (apolipoprotein C3)
- APOE (apolipoprotein E)
- CD36 (CD36 molecule (CD36 blood group))
- CEL (carboxyl ester lipase)
- CES1 (carboxylesterase 1)
- CETP (cholesteryl ester transfer protein)
- CPT1A (carnitine palmitoyltransferase 1A)
- CPT1B (carnitine palmitoyltransferase 1B)
- CPT2 (carnitine palmitoyltransferase 2)
- DGAT1 (diacylglycerol O-acyltransferase 1)
- DGAT2 (diacylglycerol O-acyltransferase 2)
- LIPA (lipase A, lysosomal acid type)
- LIPC (lipase C, hepatic type)
- LIPE (lipase E, hormone sensitive type)
- LIPF (lipase F, gastric type)
- LIPG (lipase G, endothelial type)
- LPL (lipoprotein lipase)
- MGLL (monoglyceride lipase)
- MOGAT1 (monoacylglycerol O-acyltransferase 1)
- MOGAT2 (monoacylglycerol O-acyltransferase 2)
- MOGAT3 (monoacylglycerol O-acyltransferase 3)
- MTTP (microsomal triglyceride transfer protein)
- P4HB (prolyl 4-hydroxylase subunit beta)
- PLB1 (phospholipase B1)
- PNLIP (pancreatic lipase)
- PNLIPRP1 (pancreatic lipase related protein 1)
- PNLIPRP2 (pancreatic lipase related protein 2 (gene/pseudogene))
- PNPLA3 (patatin like domain 3, 1-acylglycerol-3-phosphate O-acyltransferase)
- PNPLA4 (patatin like domain 4, phospholipase and triacylglycerol lipase)
- SLC27A1 (solute carrier family 27 member 1)
